# progesterone secretion

Organism: Mus musculus
Source: Gene Ontology annotations
Aspect: biological process
Evidence codes: IEA electronic annotation; IMP mutant phenotype; ISO sequence orthology; ISS sequence or structural similarity

The regulated release of progesterone, a steroid hormone, by the corpus luteum of the ovary and by the placenta.

Genes annotated directly (2):
- Inhba (inhibin beta-A): involved in, ISS; IEA; ISO
- Fzd4 (frizzled class receptor 4): acts upstream of or within, IMP (occurs in serum) PMID:16093361

Identifier: GO:0042701
Parent terms: is a cellular process involved in reproduction in multicellular organism; is a ovulation cycle process; is a steroid hormone secretion; part of luteinization
